WDR86
Homo sapiens, miEAA, NPInter precursor

microRNAs (3):
hsa-mir-411, hsa-mir-150, hsa-mir-194-2
